Organism: Bos taurus
Source: Gene Ontology annotations
Aspect: biological process
Evidence codes: IEA electronic annotation; ISS sequence or structural similarity

Genes annotated directly (1):
- PLPP6 (phospholipid phosphatase 6): involved in, ISS; IEA

GO term: geranylgeranyl diphosphate catabolic process
The chemical reactions and pathways resulting in the breakdown of geranylgeranyl diphosphate.
Identifier: GO:1902247
Synonyms: geranylgeranyl diphosphate breakdown; geranylgeranyl diphosphate catabolism; geranylgeranyl diphosphate degradation
Parent terms: is a phospholipid catabolic process; is a terpenoid catabolic process; is a geranylgeranyl diphosphate metabolic process
